# thermosensory behavior

Organism: Homo sapiens
Source: Gene Ontology annotations
Aspect: biological process
Evidence codes: IEA electronic annotation

Behavior that is dependent upon the sensation of temperature.

Genes annotated directly (1):
- SCN11A (sodium voltage-gated channel alpha subunit 11): involved in, IEA

Identifier: GO:0040040
Synonyms: behavioral response to temperature stimulus; behavioural response to temperature stimulus; thermosensory behaviour
Parent terms: is a behavior; is a response to temperature stimulus
